protein transport along microtubule to kinetochore
Nakaseomyces glabratus CBS 138, Gene Ontology annotations

Any process in which a protein is transported to the kinetochore along a microtubule.

Identifier: GO:0140210
Parent terms: is a protein localization to kinetochore; is a establishment of protein localization to chromosome; is a protein transport along microtubule
Aspect: biological process
Evidence codes: IEA electronic annotation

Genes annotated directly (2):
- CAGL0M07898g: acts upstream of or within, IEA
- CAGL0I07029g: acts upstream of or within, IEA
